HP_SIMPLE_EAR
Homo sapiens, MSigDB 2026.2.Hs, Human Phenotype Ontology

Simple ear. The pinna has fewer folds and grooves than usual. [PMID:15523657]

Exact source: HP:0020206

Members (32):
AHDC1 ASNS ATP6V1A BICRA CAPN15 CCDC47 CCT3 CREBBP DDB1 DHX16 EP300 EXOC2 EXTL3 GJA5 GJA8 GRIP1 GSC IFT140 IKZF2 KDM2B MED12 MED16 NANS NSRP1 POR
RERE RNU4-2 SH3PXD2B SMARCD2 WDR35 WSB2 YY1
